Gene list: Brain_CT1_T cell
Species: Homo sapiens
Database: Harmonizome dataset HuBMAP ASCT+B Augmented with RNA-seq Coexpression
Set type: cell type
Association: gene-cell type associations from curated genetic association studies
Measurement: association by various assays and literature curation

Genes (10):
CD2, CD247, CD3D, CD3E, GZMA, ICOS, SH2D1A, THEMIS, TRAT1, TRBC1
